Organism: Homo sapiens
Source: DisGeNET, all sources
Class: Neoplastic Process

Score 0.3 or more (1):
FH

Score below 0.1, mostly text-mined (60):
CCND1, BCL2, BTK, GABPA, HIF1A, NFE2L2, SDHB, ACTB, CDKN1B, SARDH, HSPA4, MME, SORD, SOX11, TNF, TP53, VHL, SDS, ABL1, ACLY, AKT1, ARR3, CASR, CD40, CDKN2B,
CCR5, CXADR, EIF4E, EZH2, FOXM1, FUS, HSP90AA1, IGH, IL6, IL10, LDHA, LTA, MYC, PAX5, PRKAR1A, PTGS2, PTPN12, ROS1, SPG7, SPIB, STAT5A, STAT5B, AURKA, XRCC1, BAP1,
AURKB, MED12, NR1I3, TRIM13, CIB1, SMUG1, SETD2, BHD, MALAT1, CXADRP1

Disease: Hereditary Leiomyomatosis and Renal Cell Cancer
UMLS: C1708350
